Organism: Homo sapiens
Source: Enrichr library Jensen TISSUES
Set type: genes or proteins expressed in a tissue or cell type
Resource: http://tissues.jensenlab.org/

Genes (34):
- H2AX (H2A.X variant histone)
- MMP2 (matrix metallopeptidase 2)
- ESR2 (estrogen receptor 2)
- SINHCAF (SIN3-HDAC complex associated factor)
- TOR1AIP2 (torsin 1A interacting protein 2)
- NCKAP5L (NCK associated protein 5 like)
- CCND1 (cyclin D1)
- FBXO4 (F-box protein 4)
- SHOX (SHOX homeobox)
- TMEM243 (transmembrane protein 243)
- CDK4 (cyclin dependent kinase 4)
- ESR1 (estrogen receptor 1)
- CDKN1A (cyclin dependent kinase inhibitor 1A)
- TP53BP1 (tumor protein p53 binding protein 1)
- CYCS (cytochrome c, somatic)
- MDM2 (MDM2 proto-oncogene)
- WRN (WRN RecQ like helicase)
- ANKRD50 (ankyrin repeat domain 50)
- AKT1 (AKT serine/threonine kinase 1)
- PLK1 (polo like kinase 1)
- MMP9 (matrix metallopeptidase 9)
- NCOA2 (nuclear receptor coactivator 2)
- CDKN2A (cyclin dependent kinase inhibitor 2A)
- TP53 (tumor protein p53)
- HSA-MIR-525-3P
- TERF1 (telomeric repeat binding factor 1)
- CCNB1 (cyclin B1)
- CHEK1 (checkpoint kinase 1)
- FASN (fatty acid synthase)
- CDK2 (cyclin dependent kinase 2)
- CDK6 (cyclin dependent kinase 6)
- CDK1 (cyclin dependent kinase 1)
- CASP3 (caspase 3)
- ATM (ATM serine/threonine kinase)

Gene set: U2-OS_cell
